Organism: Gallus gallus
Source: Gene Ontology annotations
Aspect: molecular function
Evidence codes: IBA biological aspect of ancestor; IEA electronic annotation

Genes annotated directly (2):
- SCD: enables, IEA; IBA
- SCD5: enables, IBA; IEA

GO term: stearoyl-CoA 9-desaturase activity
Catalysis of the reaction: 2 Fe(II)-[cytochrome b5] + 2 H+ + O2 + octadecanoyl-CoA = (9Z)-octadecenoyl-CoA + 2 Fe(III)-[cytochrome b5] + 2 H2O.
Identifier: GO:0004768
Parent terms: is a acyl-CoA desaturase activity
